# regulation of autophagy of mitochondrion (GO:1903146)

Organism: Drosophila melanogaster
Source: FlyEnrichr library GO Biological Process GeneRIF Predicted zscore
Set type: genes predicted for the term from their co-expression with genes already linked to it

Genes (41):
Rim2, raptor, gig, par-1, Ask1, BicD, chico, Tango1, Atg2, Gyc76C, AP-1gamma, Hcs, Chd1, g, Su(dx), Tnks, Hip14, Kap3, Hnf4, Pcf11, Eno, Pdk1, Tak1, for, ssp2,
Lsd-2, whd, CG3632, gzl, Atg13, rictor, Als2, inaE, Atg1, Jabba, Mondo, Wdr62, dco, wrd, Sik3, anchor
